Organism: Danio rerio
Source: Gene Ontology annotations
Aspect: molecular function
Further genes annotated only to more specific terms: 843
Evidence codes: IEA electronic annotation

Genes annotated directly: enables, IEA (11):
bckdk, cds1, ckba, ckma, ckmt2a, fcsk, fpgt, gnptab, pigo, uap1, uap1l1

GO term: transferase activity, transferring phosphorus-containing groups
Catalysis of the transfer of a phosphorus-containing group from one compound (donor) to another (acceptor).
Identifier: GO:0016772
Parent terms: is a transferase activity
Child terms with annotated genes: kinase activity (756); phosphotransferase activity, alcohol group as acceptor (693); phosphotransferase activity, carboxyl group as acceptor (1); phosphotransferase activity, nitrogenous group as acceptor (4); phosphotransferase activity, phosphate group as acceptor (28); nucleotidyltransferase activity (78); phosphotransferase activity, for other substituted phosphate groups (18); phosphotransferase activity, paired acceptors (2)
